Organism: Homo sapiens
Source: Gene Ontology annotations
Aspect: molecular function
Evidence codes: IEA electronic annotation

Genes annotated directly: enables, IEA (4):
NAA20, NAA60, NAA30, NAA50

GO term: protein N-terminal-methionine acetyltransferase activity
Catalysis of the reaction: acetyl-CoA + N-terminal L-methionyl-[protein] = CoA + H+ + N-terminal N(alpha)-acetyl-L-methionyl-[protein].
Identifier: GO:0120518
Synonyms: peptide-methionine-alpha-N-acetyltransferase activity
Parent terms: is a protein-N-terminal amino-acid acetyltransferase activity
